Organism: Homo sapiens
Source: Enrichr library Rummagene signatures
Set type: gene sets mined from supplementary tables of open-access papers
Resource: https://rummagene.com/

Labelled up (98):
CD5L THBS1 SERPINC1 PLTP ITIH1 LGALS3BP FGG SERPIND1 C9 CA1 ITIH4 MASP2 IGFALS HABP2 IGFBP3 HPX CLEC3B F2 CLU A2M FCGBP ORM2 PON1 SERPINA1 PRG2
C8G RBP4 CFH C4BPA PROS1 APOB IGLL1 F13B FGA C6 PPBP C1RL APOA4 C1QB C8B CRP IGLL5 C1QC TLN1 C7 LYZ ITIH2 C1R APOA1 HPR
APOE SAA2 LUM F9 ORM1 SERPINA6 APOC2 SAA1 GSN AMBP APOC1 HP APOC3 LRG1 PLG AHSG APOM CFI APCS AGT APOD HBD PZP HBB TTR
AFM FETUB SERPINF2 C2 FGB MASP1 KNG1 ACTN1 SERPINA3 CFB CRK GC C3 CFHR1 VWF CFHR2 APOF B2M APOC4 C1QA CPN2 THBS4 CNDP1

Gene set: PMC7483484-Table 5.Xlsx-String Interactions Up unfilter-Supplementary Table 5 - String Analysis Interactions From Up Regulated Unfiltered Proteins
Study: PMC7483484
